Organism: Mus musculus
Source: MSigDB 2026.2.Mm, GO molecular function

Members (20):
- H1f4 (H1.4 linker histone, cluster member)
- H1f5 (H1.5 linker histone, cluster member)
- H1f8 (H1.8 linker histone)
- Hmgn2 (high mobility group nucleosomal binding domain 2)
- H1f3 (H1.3 linker histone, cluster member)
- Hmgn3 (high mobility group nucleosomal binding domain 3)
- H1f0 (H1.0 linker histone)
- Vrk1 (vaccinia related kinase 1)
- H2az1 (H2A.Z variant histone 1)
- Macroh2a1 (macroH2A.1 histone)
- H1f10 (H1.10 linker histone)
- H1f1 (H1.1 linker histone, cluster member)
- Hmgn5 (high-mobility group nucleosome binding domain 5)
- Hmga2 (high mobility group AT-hook 2)
- Gm20379 (predicted gene, 20379)
- H1f6 (H1.6 linker histone, cluster member)
- Hmgn1 (high mobility group nucleosomal binding domain 1)
- H1f2 (H1.2 linker histone, cluster member)
- H1f9 (H1.9 linker histone)
- Rcc1 (regulator of chromosome condensation 1)

Gene set: GOMF_NUCLEOSOMAL_DNA_BINDING
nucleosomal DNA binding
Exact source: GO:0031492
